# pheromone receptor activity

Organism: Homo sapiens
Source: Gene Ontology annotations
Aspect: molecular function
Evidence codes: IEA electronic annotation

Combining with a pheromone to initiate a change in cell activity. A pheromone is a substance used in olfactory communication between organisms of the same species eliciting a change in sexual or social behavior.

Genes annotated directly: enables, IEA (6):
- VN1R5 (vomeronasal 1 receptor 5 (gene/pseudogene))
- VN1R17P (vomeronasal 1 receptor 17 pseudogene)
- VN1R2 (vomeronasal 1 receptor 2)
- VN1R4 (vomeronasal 1 receptor 4)
- VN1R3 (vomeronasal 1 receptor 3)
- VN1R1 (vomeronasal 1 receptor 1)

Identifier: GO:0016503
Parent terms: is a G protein-coupled receptor activity
